# neoplastic

Organism: Homo sapiens
Source: Harmonizome dataset GeneRIF Biological Term Annotations
Set type: biological term
Association: gene-biological term associations from literature-supported statements describing functions of genes
Measurement: association by literature curation

Genes (486):
AICDA, TAC1, HIF1A, TFF1, SLC2A1, CDK4, GKN1, GLS, EPHA3, UGT2B7, TAPBP, PAX6, IGF1, KRT17, DPP4, LGALS7B, JUN, KRT13, AIRE, DAPK1, BIN1, EIF4EBP1, HSPB1, LAMC2, CDKN2A,
STEAP1B, TXNRD1, KRT20, GDF15, FLT1, H2AX, GPX3, PTPN11, BRCA2, CD2, CRTC2, GLP1R, ASAH1, SELENOP, PDPN, HLA-C, PAM16, CALR, POMT1, TLR9, MYC, TRPC5, ZNF217, SELE, DNMT3B,
PROX1, FOXO1, MMP2, EBAG9, TGM2, KCNQ1, PSCA, GALR1, IL1B, FGFR2, BNIP3, CD40, B3GAT1, TNF, KRAS, LAMB3, IL6, GAS6, PHOX2B, WWTR1, REG3A, NRG1, NELL1, MUTYH, RB1,
EPAS1, ENPP3, NF2, FOS, BTRC, TP53, CDH13, RHOB, ABCB1, SFN, GPI, MMP9, SAMD9, PDCD1, SMARCB1, PLXNB1, RHOC, RCBTB2, NR1H4, NGFR, PDGFA, NRP1, NAPSA, NOX1, FLT4,
NUCKS1, MGMT, FAP, TIPE2, KIT, CA1, CD44, PCP4, MME, MAD2L1, ERG, CFLAR, MS4A1, CEMIP, CD40LG, PNOC, ACE, NES, S100A9, LTK, EIF4G1, CCDC6, KCNE1, FADD, SMAD3,
PLCD1, NHERF1, BCL2L11, RALBP1, BAG1, CA2, PRLR, ADIPOQ, ITGB2, KRT19, PTPRJ, PECAM1, CYP2C8, FUT4, SCRIB, TLR4, ECT2, BUB1, PCNA, B2M, GPX1, ZBTB7B, AMACR, HSPD1, MMP3,
ID1, NFKB1, KIR3DL2, CETP, BMP5, ST6GAL1, PLCD3, MAP2K1, ASCL1, SMAD7, TYMS, GNL3, XPC, TFEB, NT5E, MPL, DIO3, RASSF1, TOP2A, FGFR1, THPO, MIRLET7C, UBE2I, CAV1, SERPINA9,
KMT2D, PLA2G10, AKR1C1, BCR, TBXT, CXCR4, PRL, ST2, DPEP1, BRCA1, FBN1, IL33, CHFR, PLAU, PER2, CDC42, CTNNB1, JAG1, SLC2A3, TLR10, CASR, EN1, INSL3, GH1, EPHB1,
SPRR3, PTHLH, RUNX2, CDH3, S100A6, AXL, JAK2, PLK1, STC1, EIF4B, KITLG, FASLG, TP63, CASP14, MIR155, HDAC2, NPR3, CEACAM5, RUNX1, ESR1, WWOX, ESR2, CRNN, AMPD1, BMP2,
FOXE1, GSTP1, MIR152, ETS1, CCL5, PARK7, SDC1, AMPD3, CTNNBIP1, ITGAM, CD274, CD151, TNFRSF12A, CXCL12, MMP1, RAC1, IL1RN, MUC17, U2AF1, MIF, SNAI2, TAGLN2, ELK3, THOC1, IFNG,
BRAF, BCL6, PROM1, ING1, MTBP, PDCD4, KRT8, HMGA1, PTEN, RET, EEF1A1, ITGAV, CKS1B, TCF7L2, ERBB2, HTR3A, SEMA3A, YY1, PTGER2, MUC3A, BCL2, CDKN1A, SH2B1, PPP2R1A, EZH2,
SSTR1, GNA12, APC, MUC5AC, MUC6, CSF1R, RUNX3, IRF6, DLX4, AMPD2, LIN28B, NOTCH1, CEBPD, BGLAP, LGALS8, KDR, KRT7, HLA-B, TNFSF13, GPER1, TGFBR2, NRP2, SYNE1, AQP1, NOTCH2,
SERPINB5, PLA2G2A, GATA1, EPHX2, EPB41L3, AURKA, SLC1A2, TNFRSF8, CCND3, CCR7, MET, IL18, RUVBL1, METAP2, PEBP1, BHLHE40, ALK, CA13, CKS2, EZR, TIMP1, CTH, CCNE1, RB1CC1, FGF12,
MEN1, VDR, TAGLN, DUSP6, CHGB, GAD2, OCLN, TNFSF10, LCN2, ENPEP, HNF4A, MSH3, TFPI2, GHR, DNMT1, MYBL2, AQP8, CYP2A13, HLTF, NR0B1, EEF1A2, HPSE2, THRA, HLA-A, LEF1,
CCL22, S100A12, ESRRA, EPHA2, SCD, VEGFA, TFF3, PTGS2, EPHA7, EIF2S1, RSF1, MTOR, MYOD1, SRSF2, ADM, RABEP2, H19, KISS1, MUC1, CCND2, MMP14, BIRC5, EIF4E, ADAM19, MC1R,
TNFSF13B, CCL17, MIR223, SMAD4, PKM, AQP4, MSI1, AKT2, ITGB4, RPS6KA3, PRMT5, RARRES1, HTR2B, PRKCD, VHL, CDH1, EPOR, NUP88, EPO, CLU, RHOA, CUL4B, ICOS, HLA-E, PTPN23,
BAG3, CHGA, STAT3, SOX9, PTGS1, CYP2J2, LTF, WT1, LETMD1, ACE2, PAX5, SLC16A1, CSPG4, TSPY1, CXCL13, ANPEP, CFL1, TUBB3, MAP2K2, CYP26A1, TNC, FEV, TERT, PTPRK, LNPEP,
CYP2C9, CDH2, MKI67, MUC2, REL, PRDM1, MDM2, FSHR, SOD2, AFP, IGF2BP3, HLA-G, PKP3, PDGFRA, EIF4A2, KRT14, FOXP3, ARL6IP5, MARVELD2, HOXB4, FAS, FLI1, SPN, CD27, CCND1,
MTDH, EGFR, FN1, TWIST1, TGFB1, CEACAM1, RPL22, PBOV1, BMP7, CDK2, SPINK1, GREM1, IL9, CLDN1, AQP3, VEGFC, IGF1R, BBC3, LAT, CDX2, CDC25C, PRKCB, MSLN, SLC1A3, CD38,
LGALS1, AKT1, IL2RA, CLDN4, CALCA, WDR19, DDX53, DDX3X, NME1, CUL4A, IDE
